Pyruvate-1 iModulon
Escherichia coli K-12 MG1655, iModulonDB, dataset modulome

Regulator: BtsR
Function: Pyruvate sensing, transport, and catabolism under nutrient limitation
Category: Carbon Metabolism
Overlap with the known regulon: precision 20%, recall 100%
Method: independent component analysis of an RNA expression compendium
Expression variance explained: 0.22%

Member genes:
- mqo (b2210): malate:quinone oxidoreductase [Energy production and conversion]
- dsdX (b2365): D-serine transporter [Inorganic ion transport and metabolism]
- yjiA (b4352): P-loop guanosine triphosphatase [Function unknown]
- yjiX (b4353): conserved protein YjiX [Function unknown]
- btsT (b4354): pyruvate:H(+) symporter [Signal transduction mechanisms]
